Aicardi syndrome
Homo sapiens, Enrichr library Rare Diseases AutoRIF ARCHS4 Predictions

Set type: genes associated with a disease
Resource: https://amp.pharm.mssm.edu/geneshot/

Genes (200):
ARAP1, NPL, FCGR2C, MYO1G, IRF7, USP18, APOL3, LGALS9, GPR132, EMILIN2, ARHGEF2, OAS1, C3AR1, TNFAIP2, TLR2, CD4, SLAMF7, LYN, IFI35, RAPGEF1, ADORA2A, NCKAP1L, IFI44, TNF, CD80,
ADAR, ITGAX, ZNFX1, KMO, ELL, ICAM1, XAF1, CTSZ, CD40, GPR84, NINJ1, OAS3, TICAM1, CMPK2, AP5B1, LILRB3, PARP10, IL27, CD163, SLC43A2, LILRB2, PARP12, FMNL3, OASL, THEMIS2,
CD274, PSAP, BCL3, PARP14, DDX60L, GRN, TYMP, RIPK1, TAP1, TNFSF9, SOD2, CD86, N4BP1, OGFRL1, CHST11, CYBB, HCLS1, CCR5, SLC2A6, NCF2, IL15RA, NFKB1, HCK, LACTB, IFIT3,
CCR1, CSF1R, PTPN1, C1QA, PLAUR, IL1RN, MYO9B, DENND5A, SQOR, ZC3H12A, DTX3L, SAMD9, CD68, TRIM25, IRF5, LILRB4, ARHGAP31, LILRB5, PARP9, IFIH1, RELB, STX11, STAT1, HELZ2, CASP5,
EPSTI1, LITAF, OAS2, OSCAR, APOL6, SIGLEC9, PIK3R5, FCGR2B, PRKCD, BATF2, RNF19B, RNF213, FCGR1A, UNC93B1, ELF4, DRAM1, GBP1, TRPM2, HERC6, IL10RA, LAP3, ADPRH, TRANK1, MGAT1, ACOD1,
RGL1, ACSL1, SLAMF1, TLR4, SOCS3, PILRA, CH507-9B2.1, MAN2B1, RIGI, ISG15, MSC, TNFAIP8, PLEKHO1, IFIT1, CXCL11, AMPD3, TNIP1, PLEKHM2, IFIT2, USP12, EHD1, CMTR1, PTK2B, ZFYVE26, CCRL2,
AOAH, GBP4, TRAF1, PLEKHO2, DOCK2, NOD2, SLC43A3, MMP19, SIGLEC1, PIK3AP1, ARHGEF11, SOCS1, PTPRJ, NFKB2, MX2, STAT2, MOB3C, C1QC, SBNO2, OGFR, RSAD2, SLC15A3, VSIG4, CTSS, TRIM22,
IFI44L, LAPTM5, SIRPA, DHX58, MX1, MPEG1, NLRC5, PML, ADGRE2, GBP2, LCP1, ADCY7, TNFRSF1B, IFI30, CYTH1, IL10, LY96, PFKFB3, TSPAN33, LILRB1, ISG20, PI4K2B, NFKBIE, NEURL3, CLEC4E
